PEPCK 2 deficiency
Homo sapiens, Enrichr library Rare Diseases AutoRIF Gene Lists

Set type: genes associated with a disease
Resource: https://amp.pharm.mssm.edu/geneshot/

Genes (98):
ABCB11, ADIPOQ, ADORA1, ADRB2, ALB, APOB, APOE, ATP5F1B, BAD, C3, CARHSP1, CASP3, CCR2, CCR5, CD36, CD68, CEBPA, CREB1, CRTC2, CYP24A1, CYP27B1, CYP2C8, CYP2C9, CYP2E1, CYP2R1,
CYP46A1, DNM1L, DR1, EBP, EGF, ENPP1, FAS, FASN, FH, G6PC1, GAN, GAPDH, GART, GK, HDAC1, HDAC3, HEBP1, HMGCR, HNF4A, HP, IGFBP1, INPPL1, IRS1, IRS2, KRAS,
LDLR, LIF, MFN2, MIP, MLXIPL, MTOR, MTTP, NDUFA9, NFE2L2, OAT, OPA1, OTC, PCK1, PCK2, PCNA, PDE3A, PDE3B, PDK1, PDPK1, PGC, POLI, PPARA, PPARGC1A, PRL, RBP4,
RELA, RETN, RICTOR, SDHA, SIRT1, SLC2A4, SLC38A3, SPX, SRC, SREBF1, STAT3, STK11, TERT, TFAM, TG, TLR4, TNF, TP53, TYR, UCP1, UQCRC1, VDR, VIP
